microRNA set: positive regulation of intracellular steroid hormone receptor signaling pathway
Species: Mus musculus
Database: miEAA, miRPathDB GO Biological process mature

microRNAs (13):
mmu-miR-135a-5p, mmu-miR-135b-5p, mmu-miR-23a-3p, mmu-miR-23b-3p, mmu-miR-34c-5p, mmu-miR-449a-5p, mmu-miR-449b, mmu-miR-449c-5p, mmu-miR-503-5p, mmu-miR-511-5p, mmu-miR-532-5p, mmu-miR-582-5p, mmu-miR-664-3p
